Oligomenorrhea (HP:0000876)
Homo sapiens, Enrichr library Human Phenotype Ontology

Set type: genes associated with a phenotype
Resource: http://www.human-phenotype-ontology.org/

Genes (9):
PRLR, PPARG, NDN, PPP1R3A, PLIN1, RNF216, AIP, SNRPN, H6PD
